Set: positive regulation of triglyceride metabolic process
Species: Homo sapiens
Database: Harmonizome dataset GO Biological Process Annotations 2023
Description: Any process that increases the frequency, rate or extent of the chemical reactions and pathways involving triglyceride, any triester of glycerol. (Gene Ontology, GO_0090208)
Link: http://amigo.geneontology.org/amigo/term/GO_0090208
Set type: biological process
Association: gene-biological process associations from curated gene annotations
Measurement: association by literature curation

Genes (19):
GPLD1 AADAC SCARB1 ABHD5 DAGLB PNPLA2 SLC27A1 NR1H2 NR1H3 APOC2 APOA4 SREBF1 APOA5 KAT5 LDLR CNEP1R1 PLIN5 MFSD2A CTDNEP1
